UBN1 (ubinuclein 1)
Homo sapiens, GTRD 20.06

Method: at least one ChIP-seq meta-cluster of the factor in the promoter, -1000 to +100 bp from the transcription start site

Bound genes (2010):
KMT5A, ADAM9, ZNF668, ACTR1B, CLIC4, RNU6-1276P, PSMD1, ENSG00000257052, RB1CC1, SLC24A1, BBS7-DT, STC2, FBXO38, MAP1LC3B2, ANKIB1, NANS, RNU6-554P, KDM3A, MYO10, CEP250, ANG, ERV3-1, GYS1, SRSF7, WDR25,
PTP4A2, KHNYN, ILF2, STAG3L4, LOC105379342, LSM5, PSMD5, LINC02980, PLOD2, PPIL3, ENSG00000254483, BIRC6, TMEM41B, ENSG00000004866, TBCC, NAGA, NUP43, FAM174A, ATIC, BICD1-AS1, SFI1, GGCTP1, ENSG00000115239, GLS, DCTPP1,
ACACA, MIR22HG, MIA2, ZBBX, HES7, TOM1L2, NAMPT-AS1, RAB27A, SDE2, HERC4, ENSG00000226419, MEGF9, ZBTB20, C1QTNF1-AS1, MIR99AHG, POLR2K, ABALON, MIR6853, MRPL50, GANC, TAB1, ORC5, JPH2, RAB10, DTWD1,
RELCH, HOXC10, G3BP2, RBAK-RBAKDN, S100PBP, PICART1, TEAD4, PTPN14, WBP2, DNAJC7, CUL7, FAM86FP, ESRP2, ENSG00000255958, BAG1, RALGAPA1, MRPL45, SNAPIN, RASSF1, SMNDC1, AF111167.1, CRB1, SDC2, ENO3, TUSC1,
ALDH3A1, AC108134.2, COX14, MAN1B1-DT, ETV1, ANKRD49, KIAA0930, ATP6V1F, RNF31, ATXN7L1, AC004895.1, TRAJ28, CCDC190, DHX16, CCDC25, AC010336.1, ZNF282, PDE7B, CARD8, CDC27, NEDD4, SMARCC1, USPL1, AC138207.4, VTRNA1-2,
EVPLL, TSTD3, ENSG00000253290, NCAPG2, CBLB, ZZZ3, POLR1H, CAB39L, STARD6, NOSTRIN, AP000936.1, FRG1-DT, TGS1, BZW1, RNY3, KLRK1, HINT2, SH3RF2, STAG3L3, HMGB1, NBPF1, GIN1, CDK5RAP2, MAGEF1, SESN3,
QRICH1, STIM2, ENSG00000196741, CEP112, SLC38A9, PRKAG2, MCM9, ENSG00000259354, CDKL5, GAREM1, GPHRB, NKIRAS1, PMS2P3, ABHD10, TMEM106B, MAP2K7, NCBP1, ENSG00000245322, FAABTP, BICRAL, AL139384.2, LRRC37A3, CCDC7, CCP110, TIPIN,
TFB1M, ACLY, MAP2K5, MYH9, DDX24, ZNF286A, ZBTB25, PYM1, RAC1, C2CD5, TOB1-AS1, BRWD3, POLR3E, KDM1A, AC233992.3, VIM-AS1, LIPA, COPB1, PCNX4-DT, MED4, AL132857.1, LRIG3, ANK3, BBS12, ELL,
RETREG2, IFT25, SH3BGRL, RPSA, AC001226.1, CREB3, PNRC2, GEMIN5, AFG2A, RAD51, BLOC1S5, HSPA1B, TSEN34, VPS26C, CLDN12, SLC25A36, C19orf48P, ERI2, UPK2, ENSG00000224786, CT83, ATP13A4, ZC3HC1, TIPRL, SEMA3D,
INTS4, FLNC-AS1, KLRC2, MRPS24, SCP2, AL353708.1, CDC25A, MIA2-AS1, CDC50A, PARD6G-AS1, MFF, AL139424.1, ZNF839, BCL2L13, EPC1, C5orf15, EIF2AK4, TMED7-TICAM2, ENSG00000259827, SLC25A25, PMEL, NCOA7, HADHB, KCMF1, CPEB2-DT,
IVNS1ABP, ATP2C1, VKORC1, WDR37, ASPSCR1, LOC124902629, AC027682.4, ENSG00000227702, HIGD1A, ELMOD3, PPP1R3D, BLOC1S6, PIP4K2B, VPS35L, CAPN10, INTS2, TLR1, RPRD1B, EGR2, DBNL, CASP8, DRC3, TMEM126A, USP3-AS1, PAGR1,
EIF2B4, SPATA1, ZC3H10, Z85994.1, ENSG00000258503, BX284668.6, C14orf93, ZNHIT2, MRPL18, SNORA16A, USP33, USP13, SH2D3C, ESYT2, RAI14, KLHL27, INTS14, PDLIM7, RNF212, PKM, DST, COPS4, CENPS, MNT, AFAP1,
ANKRD55-AS1, AL034374.1, EMSY, SARS1, RINT1, SRSF9, PTPN12, DMAC2L, STAG2, ANKRD13D, ZBED6, MIR4500HG, LAMB1, HCCS, PA2G4, MLF2, BLOC1S5-TXNDC5, RPL7, NCOA3, ENSG00000268364, FBXO46, SSH2, NSA2, AL592430.2, TOMM5,
FIRRE, GULP1, IL18, DLEU2, ZNF787, PSME2, AC091965.1, MRPL30, AC100778.3, MAPK1IP1L, PPP1R12A, PSMC6, TSKU, CLCN3, IMMT, MYO1G, PRDX1, ZNF335, ATG5, C6orf62, ENSG00000215154, ENSG00000243243, UHRF2, TMTC2, ENSG00000176124,
RASA1, DDB2, TPM2, AL355001.2, MPLKIP, DHX37, ENSG00000275163, MIR4470, UBE2R2, EPHX1, ENSG00000227634, TRIM47, METTL8, ENSG00000262001, XYLB, TSKU-AS1, LAMA4, DESI2, ZNF143, LINC01910, WWP1-AS1, SEC22C, LIFR, SETD5, NIP7,
LINC02331, B4GAT1-DT, REEP3, ZC3H3, MIR4258, ARB2A, ZNF280C, H4C3, STARD3NL, THAP3, ENSG00000279004, TNKS2-DT, TRIM45, CREBZF, SCYL3, RBMS3-AS3, MIDEAS, GFM2, BSG, CTNNA1, GABRE, TOP6BL, ANAPC16, ENSG00000237352, AQP5,
CACNA2D1, TGIF1, C2orf92, ENSG00000248925, PRDM1, AC009806.1, LRRC58, IER2, LOC124903523, KIFAP3, PPFIBP1, FST, ANKRD46, AL512625.2, CALD1, GON4L, AC079305.1, EEF1B2, MIS18BP1, ENSG00000279901, PUM2, CEP57L1, EIF2A, LARP1B, RSPH3,
ENSG00000174840, ARPC5, ARHGAP18, MACF1, SRSF8, ENSG00000253181, MDN1, LYRM7, SLC27A5, PCLO, ENSG00000279602, MVB12A, UQCRBP2, GBA1, C12orf57, INTU, HSD11B1L, FMC1, FBXO47, SHOC2, ACAP2, EMP1, AVPI1, GTF3C3, RGL1,
RAPGEF2, PTBP1, CPEB3, ZNF112, RBM45, ADNP, ENSG00000228274, YBX3, FRG1, IPO13, ENSG00000256646, PLAGL1, MT1X, LINC02202, RNF145, SIK3, PLCE1, RSRC1, POLD1, POLA1, RPL11, ERGIC2, CAMK2D, PRP4K, RNF135,
CRKL, AL353622.2, ITPR1, AC013724.1, ZNF527, NSUN3, ENSG00000283549, SECISBP2L, SCAT8, ENSG00000269533, GLP2R, FAF2, YTHDF2, ZNF770, RANBP3L, MDC1, PPP2CB, NUP58, ENSG00000259621, DEDD, RICTOR, MYBL1, AC005540.1, PTPA, BRAF,
FTL, ENSG00000216378, NUP153, VMP1, ENSG00000204060, BTRC, PRRT3-AS1, HNRNPUL1, KDM4C, ENSG00000279739, CASC11, AC020978.4, TNC, RND2, PMS2P4, ASPH, CEP152, AL683887.1, AL022724.2, OPA1, ENSG00000262000, TBP, NBN, ENSG00000233292, TAOK2,
ENSG00000279407, GNPTAB, TBC1D23, APOO, RDH10, ENSG00000258017, SUMO2, AC093249.2, TM2D2, PTRH2, ABT1, EMC8, SPTBN1, RAET1E-AS1, ZNF697, POLDIP3, ENSG00000249776, ADIPOR2, VAC14, RPS13, S100A2, SH2D6, ENSG00000277653, NFKBIA, CLASP1,
ENSG00000188185, TMX1, RERE, ETFBKMT, LINC02098, ENSG00000240790, GDF5, RAB30-DT, EMC4, TMEM209, RIF1, SYT11, AC010997.3, AL590787.1, ENSG00000256377, SUGCT, TMEM33, INPP5F, AC091271.1, RACK1, STX10, TPRKB, EEF1A1P23, SEC24A, ZBTB43,
RFFL, PARP3, LAPTM4A, TNRC18, HACL1, ENSG00000227543, DUSP12, AHCY, CASC3, NABP2, EIF5B, ENSG00000255641, PLOD1, CMAHP, TSPAN8, STX16, CACNB3, LINC02265, SMIM2-AS1, VAV3, TOMM22, MARCHF5, INTS11, FMC1-LUC7L2, FOXC1,
AHCYL1, MKRN2, GLI3, AC091212.1, KLHL26, USP43, TSPAN17, NOC3L, FAS, ZC3H7A, TUT1, TUBA1B, CSTBP1, CDA, USP8, PLEKHA3, DPH5-DT, G6PD, ENSG00000251537, CDC42EP4, DNAJC3-DT, PAM, FALEC, VIM, GRIP1,
ENSG00000273049, RBMS3, LDHA, RELL1, ANXA1, PLPP1, ENSG00000249650, S100A11, ZCCHC8, ENSG00000228236, WEE2-AS1, GALK2, POLG, ZNF646, PPP3CB-AS1, MAPK7, PGP, OSBP2, BASP1-AS1, RAB13, TYW5, GARNL3, ANKRD18B, GMPS, AC027031.2,
C1orf50, SIRT1, FEN1, PHF19, Y_RNA, RN7SL408P, VPS13B-DT, PLSCR1, CLIP1, COX5B, LMBR1L, ZNF892, MBIP, ENSG00000239523, ITPR1-DT, HSPB8, PNRC1-DT, LOC105370777, IFI27L1, TNFRSF19, THBS1, ENSG00000283580, FAM174B, HPF1, NSUN2,
TBC1D4, ADSL, CYP51A1-AS1, PTK2, RPS6KB1, MIR762HG, ODAD4, ENSG00000269749, ECI1, ENSG00000272617, ZCCHC24, SHROOM3, SEMA4F, CCDC80, ENSG00000224436, SP4, ARHGEF39, STON2, MBD2, SCN9A, FASN, KGD4, LUC7L2, PPP3CB, FAM13A,
LIG4, NAMPT, ENSG00000219993, ELMOD2, BTBD3, GNPAT, RXFP1, AC074032.1, ENSG00000206828, KLHDC10, B4GAT1, PPIL1, GAB1, SBF2, EIF4E2, JKAMP, ZNF696, RNF168, PSMC1, STAT1, RRS1, MPC2, RAB30, SLC38A4-AS1, YIPF5,
MBOAT7, SEC11A, FHIP1A, UBE2D3, H1-4, RN7SL299P, CRTC3-AS1, SERP1, CD46, CETN3, ENSG00000200084, RNF34, ARMH1, SPAG5, SMC5, S100A10, LINC02777, LOC107984643, HCCS-DT, LOC101929566, XPO5, EBF1, RRP9, ENSG00000177337, TCERG1,
ATP5MK, DENND6A-DT, SPRED1, C14orf119, MPDZ, PFAS, CREB3L2, RPL36A, HSD17B11, ABCA8, LINC01409, CLUH, HMGN4, TTC39B, VPS45, IFT57, PDCD11, TXNL4B, ALDH7A1, ADSS2, PAICS, RIPK2, CAPZA2, ZNF740, FAM229B,
DCUN1D3, TAPT1-AS1, SIK2, THADA, ANKRD11, RARA, AK5, TMED7, BNIP1, RABEPK, NSUN4, AC011445.2, EPB41L2, HIP1R, AMN1, MT2A, ENSG00000227959, BTD, AC104458.1, HAUS2, GLT8D1, PSMB1, LTAP1, ZNF266, H2BC6,
ENSG00000233723, TMEM258, DHX38, RNU7-11P, TXNDC9, KHDRBS1, CEP350, GNG12, AC009309.1, SUGT1P4-STRA6LP, PFN1, DENND4A, CARS2, PRECSIT, AC135371.1, RBMS1, TMEM177, NDUFV2, CAT, ENSG00000120709, STAM, BSDC1, TAF9B, SLC39A13, SIKE1,
ALG10, PHF3, ACOT13, RAB6A, ISL1-DT, LRRC40, DUSP19, ENSG00000246263, TFCP2, RPL15, MIR4458HG, MAN2A2, ENSG00000254554, ENSG00000255439, RTN4, TBL1X, AL356310.1, TXNIP, TRAF4, MTERF3, VXN, ESYT1, ANP32E, SMPDL3A, BTN3A2,
TPX2, ENSG00000275693, ACTN3, GADD45A, ENSG00000278863, XPC, CREB5, HPD, HMGN5, SMC2, STARD9, RYK, ZFYVE1, ENSG00000260650, CCDC9, IQCN, LSM4, LRRC57, ENSG00000260526, PLCD4, CXXC5, MED21, SRP54, FADS2, TIGD1,
ALDH1B1, HIGD2B, ZNF517, CPE, DDX41, TOX4, BCAP29, AC090607.5, CALCOCO1, LINC01960, CCAR1, MIR181A2HG, VAPB, LSG1, DLD, CREB3L2-AS1, PEX3, PSAT1, ABCC3, HBP1, NDFIP2-AS1, DERA, ATL2, NIF3L1, LINC01010,
AQP5-AS1, ZNF252P-AS1, SNCAIP-AS3, SBNO2, NUMA1, EPS15L1, CCT4, LOC101929270, SMIM14-DT, RETSAT, ERC1, CDC25C, MIPOL1, ZBTB26, FNDC3A, MSANTD3, AC127002.2, FNBP4, MAPK8IP3, PPIP5K2, DPH6, FOCAD-AS1, GABARAPL1, SCAF11, ANKZF1,
NFIA, SYNC, FRG1CP, EPRS1, BCL7B, RPL9P24, C12orf60, SNHG31, CDC37L1-DT, CDKN2B, RABGAP1L, YOD1, ENSG00000250629, DIS3, LOX, MITD1, IL1R1, EIF3H, ADAMTS6, ZNF436, PSMD14, ZNF503-AS1, FAM174A-DT, FBXO22, GTF2H4,
YAE1-DT, AKR1D1, HECW1, CPEB4, RNASE11, NMT1, TIMP3, KCTD16, AC087239.1, GRAMD1B, RPL27, LINC02958, POLR2D, ZBTB17, SH3GLB2, IMPA2, TRNAU1AP, FEM1B, FHIP1B, PWWP2A, SRGAP1, ZSWIM9, PIBF1, PLAUR, ENSG00000267751,
KIAA0825, H4C8, ITGA1, CMTR1, ENO1, BX323046.1, UGDH, COX4I1, LRRC27, ENSG00000248161, YARS1, RNU5B-1, RRM2B, AL137856.1, CTSS, ZFAND6, SLC38A2-AS1, TMEM68, MAP3K7, KCNJ2, ENSG00000260774, TOR4A, STK40, NOXA1, TNPO1,
PGAM1, TTI2, HCG20, SNHG25, YAE1, CNPPD1, ADM, RNF20, SPINK6, ENSG00000231170, FKBP3, SS18L2, PCF11, SLC9B1, IL6ST, LOC100507250, NOLC1, PAK1, ENSG00000163156, PAX6, SPICE1, CDC37L1, TADA1, LOC124905119, ENSG00000233797,
ENSG00000272145, BMF, MND1, NPLOC4, COTL1, DDX47, MTMR2, ZNF81, GPC5, SLC26A2, SCAND3, POLN, FAM114A2, BLM, ATG101, POLR1B, ZBTB35, SAR1B, DNTTIP2, SLC2A4RG, ENSG00000280040, ENSG00000254762, ATP2B1, SERAC1, CHILL1,
RPL36A-HNRNPH2, ENSG00000273299, TRIM28, H2BC20P, CCNG1, COMMD1, ENSG00000281501, TAF11, ZFP36L1, HMGB2, WDR47, IL17RA, LAMB3, ENSG00000258915, KNSTRN, BBIP1, AP003419.3, SEC22B, NRM, ZFP37, ZNF252P, CENPS-CORT, MSH3, CFAP54, ANO10,
DENND2B, WNT5A, CBLN3, ABHD13, ZNF184, CAPZA1, ENSG00000224063, GLRX, DHPS, TCP1, PEX6, SND1, HNRNPU, RCOR3, AC010319.3, RASGRP3, VRK2, ARRDC3, RPS11, SNRPA1, RPL23A, LIG1, GPR137, RAD51-AS1, AC096920.1,
TRIM69, ENSG00000271784, CCDC12, TMPPE, SNX3, STX16-NPEPL1, PPP4R1, H2AC11, COMMD9, ADGRG1, ENSG00000260488, GLB1, NNMT, C5orf22, SNTB2, ZNF223, ENSG00000280298, SLC16A1, ZNF548, RBBP5, ERCC1, TES, CAAP1, RBFOX2, ENSG00000267582,
ENSG00000277830, LINC01014, IGFBP5, MRPS28, TOP1, YLPM1, SESN1, RAD52, PPM1D, FAM193A, MTMR9, ENSG00000237945, P3H1, MAIP1, EFNA4, HNRNPF, TMEM59, HECTD1, ZNF217, RDUR, ENSG00000234784, TRMT44, CNTRL, NDUFAF1, ENSG00000277583,
SINHCAF, RAB1B, COMMD6, LINC02608, PCMT1, COA6, DNAJB4, AP1AR, ATP5PO, NWD1, ZBED11, MIR5087, UBB, IDH1, RNU6-92P, ZNF30, CDK11A, TGFBR1, SYNM, PIK3CA, RAB34, MAPK4, ENSG00000236318, SGK1, TMEM263,
ARGLU1, MT1E, FARS2, GEMIN2, GUSBP1, ENSG00000278388, NUDT6, PUM3, PSMD14-DT, YTHDF1, ENSG00000270876, POLR1HASP, TADA2A, WFDC21P, AC026458.2, GTF2H5, MGME1, PDE4B, TDP2, SKIC8, RNVU1-4, PARAIL, ACAD8, PRIM2, JRKL,
TRAF6, RAPH1, LOC101929408, ENAH, EDEM2, OGG1, TOB1, AKNAD1, MICOS13, PLEKHF2, PPP1R11, RNU4-2, ENSG00000246560, RBAK, COL3A1, FAM76A, ENSG00000259717, CSRNP2, AC083843.2, SPRYD7, SMAD7, RIOK2, AC104662.2, DNAJC13, AC092171.4,
GSPT1, UGCG, C2orf42, SUGT1P4-STRA6LP-CCDC180, EIF2D, PPM1N, EIF1AX, ENSG00000197182, RERGL, EED, BCL9, SRD5A3, SIL1, BRF2, JUNB, MYL6B, MTAP, CCDC159, NUP35, CEACAM16-AS1, NFATC3, NF2, GTPBP3, POLH, MGRN1,
NAA15, ENSG00000270332, AC004803.1, DPH5, AC093152.1, TRIM3, ARHGAP28, H2BC11, AL357033.3, C1S, MSTO1, ZDHHC24, RPL13, TGM2, FBXL5, UBAP2L, EYA4, CRADD, SKP1, DLST, NBPF11, AL392172.1, GORASP2, TXNRD1-AS1, DDX60L,
PALMD, TAPT1, C18orf54, SIPA1, GAS1RR, LOC100996660, NCOA1, IFI6, C1orf122, GALNT10, AL359710.1, UBR5, DYNLRB1, MEOX1, RPA2, EIF4ENIF1, LINC01623, SRD5A1, DLGAP1-AS6, RRP12, MAT2B, ECPAS, ZC3H11A, ENSG00000251151, CEP128,
IGFBP7, ASCC1, AC005696.1, MBP, NFIB, MCTP1, DGKA, ZNF785, MRPL51, RC3H2, AC103591.3, DHFR2, AHNAK, IPPK, SLC2A1, ZFAS1, LSM2, ARID4B, AC011466.1, CT66, ENSG00000265257, DPAGT1, RIMS1, ENSG00000238279, SLC1A5,
NAA40, MAP4, TP53BP2, CCDC88A, ENSG00000279790, CMTR2, FANCM, GPSM2, TLN1, JAK2, ARID3B, CP, AC114489.1, WIZ, KIF27, CCNH, IL6ST-DT, LRP12, KCTD3, HTR1D, GSN, DHTKD1, PIK3R3, UBXN7, RAB2B,
BLTP3B-DT, CENPU, NCAPD2, DEPDC1, CTNNA1-AS1, PROCA1, LRRC37A5P, PSMA1, F3, VTA1, MATR3, ASF1A, MFAP3, TSPAN12, ENSG00000260657, ANXA2, CNPY3, LINC02223, ARL17A, CHAC2, TNFRSF11B, LINC00881, STPG1, RSL24D1, KIN,
OBI1, ENSG00000259984, MAN2A1, CLTC, RABGAP1L-DT, MRPL16, AC073263.2, CLNS1A, SERINC3, ZMYM6, RNU6-1327P, BTNL12P, AC005759.1, BRAT1, UQCC6, ENSG00000271849, MRPS35, SDSL, SEPSECS, GLT8D2, LINC00513, MCC, TAF1D, GNB2, AC245041.2,
DAXX, ADPRHL1, PDE4D, SPCS1, CCDC127, FHIP1A-DT, AC023137.1, TMEM50A, SPG21, PHF21A, BARD1, ENSG00000276089, MIPEP, ENSG00000250061, SNX5, SPDL1, PPP1R12C, TUBB3, ENSG00000258082, MIR4425, OTUD3, PCNX4, TRAJ27, THAP1, ZNF189,
ACKR2, LRRC51, AC245052.1, AC084018.1, ACAA1, TGDS, ENSG00000278952, TP53RK, ENSG00000228782, CCDC82, ZNF45, ACIN1, TRD-AS1, ASB6, CHCHD3, SNX7, LINC01091, TNFRSF1A, KRIT1, ATP6V0D1-DT, RTN2, CD2BP2, NTAN1, DNAJC12, CT70,
STAG3L5P, DHFR, RDX, NKAPP1, GCFC2, AP001172.2, TMEM87A, ENSG00000203804, CXCL8, AL139383.1, YWHAZ, SLC25A40, ENSG00000223734, PGAP4, ATF7IP, CA5B, OLA1, MIR4466, TRIM4, CASTOR1, LMO4, ENSG00000280571, ACTR1A, OSGEPL1, DYNLL1,
EIF2B5, NARS2, SNORD12C, GPR141, NUP50-DT, ENSG00000277524, UTP3, CAV1, PIGS, GADD45GIP1, RAB5B, ESRRA, AC010761.2, RPS9, SNORA50C, AURKB, TNFAIP1, TDRD3, KCNJ2-AS1, RNASE4, CKS2, SNAPC4, FAM161A, MRPL1, ABL1,
ENSG00000248458, LRRC8D, DUXAP11, KLHL21, FBXL3, CARNMT1, AC002310.4, ENSG00000274760, ZNFX1, ENSG00000271741, MXI1, SLC22A4, BCAN-AS2, ZNF764, LINC02912, ANO3, KIAA1586, SRSF4, AC118755.2, MAD1L1, CHMP5, CEP44, DNAJC25, C6orf47, SLC38A2,
GPT2, SLPI, IFRD1, ATP5MC2, PMVK, SPECC1, ZNF35, MRPL55, SS18, MALT1, LINC01686, IL1RAP, RALY, TGFB1, DTD1, ENSG00000267299, SYT12, RNU6-1, POC1A, CPSF1, NDFIP2, SLC39A8, AP3B1, FAAP20, ENSG00000226472,
C11orf91, THYN1, SMARCD2, AGPAT4, SDHA, MAN1B1, RPL36, LOC105369147, ENSG00000272752, ARHGAP5, SOS1, CLCF1, CCNYL1, SRBD1, ADCK5, EEF2K, GALNT7, IDH1-AS1, DNAJC3, RSBN1, AGGF1, ENSG00000227775, SLC25A5-AS1, ARL6IP5, BBS4,
YIPF3, FAM217B, TCEANC2, SEMA3C, CLK4, FBXO33, DNAJC6, CLDN14-AS1, NAXD-AS1, NPR3, PSMA6, UMAD1, PRRC2B, HES1, AMOTL1, ENSG00000245552, PTDSS1, KDM2A, TNFAIP2, UQCRQ, PLEKHA8P1, ANO6, CSAD, ADAMTS3, ENSG00000245750,
ENSG00000111780, CDHR3, ARID2, DHRS4-AS1, TTC39C, CDKN2D, AUTS2, HYKK, BTK, UGGT1, ENSG00000235058, VPS13B, RPS6KA1, NREP, C19orf33, NFE2L2, CREM, JAZF1, H3-3B, C18orf32, MYL6, E2F2, PARS2, PPP2R5A, PHF14,
SMAD5, NUP50, CISD3, USO1, RPS19BP1, EPS8, LINC03033, RBM22, LAMA2, RNVU1-21, EEF2KMT, TMEM91, MIR759, SPTAN1, SHC1, PRPF19, MAPK14, ZMYM5, ZNF250, SPAG4, ZYG11A, L3HYPDH, FOXA3, B9D1, ENSG00000228265,
DCBLD2, FZD6, SUN1, UBE2K, EYS, THOC5, UBE2V1, HSPB3, ENSG00000247199, ATP6V1H, CUL3, ENSG00000228327, SLC7A11, EMSY-DT, FIBIN, TAF1B, ACTA2, AL138831.1, LHX2, CASC2, EXD3, NEK4, CLU, ZBTB7C, SSBP1,
ENSG00000259060, TUBA1A, TLR6, TSPAN1, TRIM5, ROBO1, PANK3, GAR1, ITGA3, PRC1, AC078929.1, SLC25A5, ENSG00000279086, COL12A1, FRS2, ENSG00000249623, RPL37, LINC01108, CPB2-AS1, FOSL1, TXNDC8, RASSF1-AS1, PNRC1, SLC2A13, H2AC25,
VARS2, NFATC4, NVL, WRNIP1, WASL, AP000864.1, ANKAR, BAX, CPEB2, ZNF34, WDR31, ENSG00000255104, GSTM3, POLG-DT, H2AC10P, PLTP, STRC, POLR1C, PPIC, ENSG00000250362, ZNF143-AS1, ENSG00000256966, DAPP1, PSMG1, ZNF862,
MORC3, ENSG00000250349, NRP1, RRS1-DT, GGPS1, ATP6V0A1, AL122125.1, NDUFC1, AC062015.1, AHCYL2, MGP, AGTRAP, RIGI, SSB, SMIM26, ALPK2, AC009126.1, DPH6-DT, STAT3, GPX8, LINC02615, AQR, WDR70, ALG6, DHX8,
TOB2, SUPT16H, COX7A2, VPS28, TMF1, OSGEPL1-AS1, TYSND1, B3GALNT2, SAR1A, NMRAL1, DIO2, ST7L, ENSG00000116957, HAUS3, COX16, DUBR, TFAP2A, IGF2BP3, H2BC10, ENSG00000152926, PHACTR4, ENSG00000257065, AC016831.1, RBBP6, TSTD2,
MAN1A1, NME1-NME2, CAPRIN2, ENSG00000279988, ZNF451, MED17, ENSG00000281344, SAMD4B, TRIM2, HSPA4L, LYSMD1, P4HA1, UBE2G1, GALM, SMARCD1, ATP6V0D1, TLN2, DNAJC25-GNG10, ENSG00000242759, SYBU, ENSG00000241990, TTC23, GDF9, ZNF780A, ZNF225-AS1,
ST7-OT4, SNORD104, GPR37, GFM1, RSRP1, STRAP, ZC3H13, UQCC1, SF3B4, SAP30, PFKFB2, ADAT1, ENSG00000280331, PSMA2, SART1, PHIP, NUP107, MED18, CD82, ENSG00000272172, MIR4519, IKBKG, GOLGA7, C6orf89, NSMCE4A,
STAMBPL1, HMOX2, ATG4C, PCDHAC2, RN7SL346P, ATOSB, CHD2, LOC100419318, IFT20, ENSG00000264545, CACNA2D4, AMN1-AS1, CHMP7, EPHA7, PRKCE, AC034213.1, PAX8-AS1, NUDT3, LOC124901619, SNHG12, ENSG00000260170, AC093911.1, RUVBL2, MYH9-DT, GEMIN6,
GIPC2, ATG9A, LINC02274, ANKRD28, ENSG00000236107, DUSP23, SNX17, GSR, CKS1B, CSRP1, GOT2, TDG, LOC101929609, ENSG00000251131, RN7SL525P, ARPC1A, EXOSC6, FGD4, PRELID3BP5, DNAJC27-AS1, CYB5B, GBA1LP, ENSG00000230832, H4C5, ENSG00000275646,
AC025766.1, RAG1, FAM227B, FHAD1, CTR9, AC131235.3, LTBP1, PBLD, CYP1B1, RPS3A, TUBE1, PITPNM1, LYRM1, GPNMB, MIR100HG, CHD9, ENSG00000281311, FADS1, PITPNC1, CAMTA1, RRP15, PKN2, EFNA4-EFNA3, LBHD1, NMNAT1,
RBM26-AS1, SELENOM, PCBP2, TIMM10, DROSHA, KIF2C, RPS15A, MCUB, DRG1, METTL2B, CETN3-AS1, ELOVL5, BBS7, ENSG00000255508, SLMAP, TLR4, BAZ2A, TUBD1, ENSG00000283189, LZIC, RAB3A, RPL4P6, ARL4A, AP001412.1, EHF,
COG8, ZNF225, MYORG, MYL12B, DBF4, NOL6, DNAJC21, AKAP6, ENSG00000274934, SF3A3, TOMM34, SETD9, P4HA2, ENSG00000166272, MRPL33, GFOD1, SLC6A6, AC105137.2, GAR1-DT, ANXA11, CHD1L, AKIP1, SLC44A1, MRPL44, HINT1,
NOD1, MYBBP1A, NIPAL3, S100A4, SAP30-DT, SYMPK, TRMT11, MFF-DT, AJ009632.2, LRIG3-DT, PDLIM5, PLA2G12A, LOC101927661, CSRP1-AS1, TANC1, TMEM47, SLC33A1, FUBP1, ENSG00000258704, CAP1, ZNF41, ID3, PIK3CA-DT, NME1, HSPA2,
DKKL1, UGDH-AS1, LRRC42, AL355297.2, PRPF3, RPA3, COX6A1, SMIM14, NIPSNAP2, LINC02226, SETDB2, ENSG00000260219, PCID2, SNRPA1-DT, YTHDC2, HCG25, TAF10, AK2, PDCD6, PRRG1, ZNF575, APEH, IQGAP1, ENSG00000256514, AC018926.2,
ANAPC5, ADAT2, NICN1, HACD2, EPDR1, GPATCH4, DCP1A, PPP3R1, AL137802.2, ENSG00000256206
